Organism: Homo sapiens
Source: Gene Ontology annotations
Aspect: biological process
Evidence codes: IDA direct assay; IEA electronic annotation; ISS sequence or structural similarity; NAS non-traceable author statement; TAS traceable author statement

Genes annotated directly (3):
- RHCG (Rh family C glycoprotein): involved in, NAS PMID:10852913
- AQP9 (aquaporin 9): involved in, ISS
- SLC22A2 (solute carrier family 22 member 2): involved in, IDA (has target start location external side of plasma membrane; has target end location cytoplasmic side of plasma membrane; has input memantine; part of xenobiotic transport) PMID:9687576; TAS; IEA

Genes annotated directly: involved in, TAS; IEA (5):
SLC14A1 SLC22A1 SLC22A5 SLC14A2 SLC22A4

Genes annotated directly: involved in, TAS (6):
- SLC22A16 (solute carrier family 22 member 16)
- SLC22A3 (solute carrier family 22 member 3)
- SLC25A26 (solute carrier family 25 member 26)
- SLC47A1 (solute carrier family 47 member 1)
- SLC47A2 (solute carrier family 47 member 2)
- SLC67A1 (solute carrier family 67 member 1)

Further genes annotated to more specific terms (8):
AQP8, FLVCR1, FLVCR2, RHAG, SLC18A1, SLC18A2, SLC44A1, SLC44A2

GO term: amine transport
The directed movement of amines, including polyamines, organic compounds containing one or more amino groups, into, out of or within a cell, or between cells, by means of some agent such as a transporter or pore.
Identifier: GO:0015837
Parent terms: is a nitrogen compound transport
Child terms with annotated genes: aminergic neurotransmitter loading into synaptic vesicle (2); methylammonium transport (2); ethanolamine transport (4)
